# Terfenadine

Organism: Homo sapiens
Source: Harmonizome dataset HMDB Metabolites of Enzymes
Set type: metabolite
Association: protein-metabolite associations by manual literature curation
Measurement: association by literature curation

Genes (11):
- ABCB1 (ATP binding cassette subfamily B member 1)
- CHRM3 (cholinergic receptor muscarinic 3)
- CYP2C8 (cytochrome P450 family 2 subfamily C member 8)
- CYP2C9 (cytochrome P450 family 2 subfamily C member 9)
- CYP2D6 (cytochrome P450 family 2 subfamily D member 6 (gene/pseudogene))
- CYP2J2 (cytochrome P450 family 2 subfamily J member 2)
- CYP3A4 (cytochrome P450 family 3 subfamily A member 4)
- CYP3A5 (cytochrome P450 family 3 subfamily A member 5)
- CYP3A7 (cytochrome P450 family 3 subfamily A member 7)
- HRH1 (histamine receptor H1)
- KCNH2 (potassium voltage-gated channel subfamily H member 2)

Link: http://www.hmdb.ca/metabolites/HMDB14486
